Organism: Mus musculus
Source: Mouse Genome Informatics, Mammalian Phenotype annotations of single-gene genotypes

Genes whose perturbation gives this phenotype (6):
- Clcn7 (chloride channel, voltage-sensitive 7): Clcn7<tm1.1Teti>/Clcn7<+> PMID:24185277; Clcn7<tm1.1Mjec>/Clcn7<+> PMID:24185277; Clcn7<tm2.1Mjec>/Clcn7<tm2.1Mjec> PMID:27746321
- m12137Asr: m12137Asr/m12137Asr<+> PMID:17884746
- m12184Asr: m12184Asr/m12184Asr<+> PMID:17884746
- Siglec15 (sialic acid binding Ig-like lectin 15): Siglec15<tm1Yohi>/Siglec15<tm1Yohi> PMID:23238125
- Sost (sclerostin): Sost<tm1Paz>/Sost<tm1Paz> PMID:18269310
- Tnfsf11 (tumor necrosis factor (ligand) superfamily, member 11): Tnfsf11<gum>/Tnfsf11<gum> PMID:26234751

Phenotype: increased areal bone mineral density
increase in the mineral mass per unit area of bone, the hard, rigid form of connective tissue constituting most of the skeleton of vertebrates and composed chiefly of calcium salts; expressed as the amount of mineral per area cm^2 of bone (usually in g/cm^2), with results generated from Dual-energy X-ray absorptiometry (DXA or DEXA) tests
Identifier: MP:0013617
Synonyms: increased aBMD; increased areal bone density
Parent terms: is a increased bone mineral density; is a abnormal areal bone mineral density
